Appbp2
Mus musculus, miEAA, NPInter mature

microRNAs (14):
mmu-miR-128-3p, mmu-miR-144-3p, mmu-miR-193a-3p, mmu-miR-199a-3p, mmu-miR-199b-3p, mmu-miR-218-1-3p, mmu-miR-218-2-3p, mmu-miR-27a-3p, mmu-miR-27b-3p, mmu-miR-29b-1-5p, mmu-miR-322-3p, mmu-miR-6539, mmu-miR-673-3p, mmu-miR-876-3p
